Exc L6 FEZF2 PDYN - Brain
Homo sapiens, Enrichr library HuBMAP ASCTplusB augmented 2022

Set type: marker genes of a cell type
Resource: https://hubmapconsortium.github.io/ccf-asct-reporter/

Genes (102):
- IFI16 (interferon gamma inducible protein 16)
- GRM3 (glutamate metabotropic receptor 3)
- SLC32A1 (solute carrier family 32 member 1)
- PSMB8 (proteasome 20S subunit beta 8)
- GBP1 (guanylate binding protein 1)
- LAMP5 (lysosome associated membrane protein 5)
- SQOR (sulfide quinone oxidoreductase)
- CAMK1G (calcium/calmodulin dependent protein kinase IG)
- ANO3 (anoctamin 3)
- NMI (N-myc and STAT interactor)
- RAPGEF4 (Rap guanine nucleotide exchange factor 4)
- IL1R1 (interleukin 1 receptor type 1)
- LL0XNC01-16G2.1
- GAD2 (glutamate decarboxylase 2)
- CYBRD1 (cytochrome b reductase 1)
- SERTM1 (serine rich and transmembrane domain containing 1)
- CARD6 (caspase recruitment domain family member 6)
- DRD1 (dopamine receptor D1)
- HMGCLL1 (3-hydroxy-3-methylglutaryl-CoA lyase like 1)
- HS3ST2 (heparan sulfate-glucosamine 3-sulfotransferase 2)
- BTN3A3 (butyrophilin subfamily 3 member A3)
- GPR6 (G protein-coupled receptor 6)
- PLAAT4 (phospholipase A and acyltransferase 4)
- GABRA5 (gamma-aminobutyric acid type A receptor subunit alpha5)
- SYNDIG1L (synapse differentiation inducing 1 like)
- PPP1R1A (protein phosphatase 1 regulatory inhibitor subunit 1A)
- CASP4 (caspase 4)
- PDYN (prodynorphin)
- SP110 (SP110 nuclear body protein)
- TAC1 (tachykinin precursor 1)
- B2M (beta-2-microglobulin)
- CACNG3 (calcium voltage-gated channel auxiliary subunit gamma 3)
- CAMKV (CaM kinase like vesicle associated)
- JPH3 (junctophilin 3)
- CPT1A (carnitine palmitoyltransferase 1A)
- NLRC5 (NLR family CARD domain containing 5)
- RXRG (retinoid X receptor gamma)
- IFI35 (interferon induced protein 35)
- HTR1E (5-hydroxytryptamine receptor 1E)
- DTX3L (deltex E3 ubiquitin ligase 3L)
- LRRTM1 (leucine rich repeat transmembrane neuronal 1)
- CASP1 (caspase 1)
- MC4R (melanocortin 4 receptor)
- SYN2 (synapsin II)
- FAM163B (family with sequence similarity 163 member B)
- CTNNA2 (catenin alpha 2)
- PCP4L1 (Purkinje cell protein 4 like 1)
- NFKBIZ (NFKB inhibitor zeta)
- PHF24 (PHD finger protein 24)
- BIRC3 (baculoviral IAP repeat containing 3)
- HTR2C (5-hydroxytryptamine receptor 2C)
- DACH2 (dachshund family transcription factor 2)
- APOL1 (apolipoprotein L1)
- PTPN5 (protein tyrosine phosphatase non-receptor type 5)
- HPCA (hippocalcin)
- IL15RA (interleukin 15 receptor subunit alpha)
- CTXN2 (cortexin 2)
- KNDC1 (kinase non-catalytic C-lobe domain containing 1)
- TMBIM1 (transmembrane BAX inhibitor motif containing 1)
- NPY (neuropeptide Y)
- UBA7 (ubiquitin like modifier activating enzyme 7)
- SAMD9 (sterile alpha motif domain containing 9)
- PLSCR1 (phospholipid scramblase 1)
- TAP1 (transporter 1, ATP binding cassette subfamily B member)
- C1QL3 (complement C1q like 3)
- SAMD9L (sterile alpha motif domain containing 9 like)
- CRYM (crystallin mu)
- KNCN (kinocilin)
- PARP14 (poly(ADP-ribose) polymerase family member 14)
- HLA-E (major histocompatibility complex, class I, E)
- LRTM2 (leucine rich repeat transmembrane protein 2)
- ASIC2 (acid sensing ion channel subunit 2)
- SLC1A2 (solute carrier family 1 member 2)
- CAMK2A (calcium/calmodulin dependent protein kinase II alpha)
- PCSK2 (proprotein convertase subtilisin/kexin type 2)
- GBP3 (guanylate binding protein 3)
- CCKBR (cholecystokinin B receptor)
- IFIT3 (interferon induced protein with tetratricopeptide repeats 3)
- IFIH1 (interferon induced with helicase C domain 1)
- OAS3 (2'-5'-oligoadenylate synthetase 3)
- STOM (stomatin)
- ELL2 (elongation factor for RNA polymerase II 2)
- MPPED1 (metallophosphoesterase domain containing 1)
- TAFA1 (TAFA chemokine like family member 1)
- GBP2 (guanylate binding protein 2)
- SYNPR (synaptoporin)
- HPCAL4 (hippocalcin like 4)
- KCNJ4 (potassium inwardly rectifying channel subfamily J member 4)
- WIF1 (Wnt inhibitory factor 1)
- NPY5R (neuropeptide Y receptor Y5)
- GLT1D1 (glycosyltransferase 1 domain containing 1)
- PARP12 (poly(ADP-ribose) polymerase family member 12)
- APOL3 (apolipoprotein L3)
- TMCO4 (transmembrane and coiled-coil domains 4)
- PRKCG (protein kinase C gamma)
- PARP9 (poly(ADP-ribose) polymerase family member 9)
- RFPL1 (ret finger protein like 1)
- TAC3 (tachykinin precursor 3)
- RUNDC3A (RUN domain containing 3A)
- TAPBPL (TAP binding protein like)
- CARD16 (caspase recruitment domain family member 16)
- MVP (major vault protein)
